Cell type: Naive CD8+ T cell, Spleen, Colon Cancer
Species: Mus musculus
Database: CellMarker 2.0
Papers: Conditional Deletion of Pdcd1 Identifies the Cell-Intrinsic Action of PD-1 on Functional CD8 T Cell Subsets for Antitumor Efficacy. Frontiers in immunology 2021 (PMID 34912335)
Tissue: Spleen
Condition: Colon Cancer

Marker genes (2):
- Cd8a (CD8 subunit alpha): experiment (PMID 34912335)
- Sell (selectin, lymphocyte): reported as CD62L; experiment (PMID 34912335)
